Structure: epithelial cell
Species: Danio rerio
Database: Alliance of Genome Resources curated wild-type expression
Description: A cell that is usually found in a two-dimensional sheet with a free surface.
Identifier: ZFA:0009034
Synonyms: epithelial cells
Parent terms: is a cell; part of epithelium
Child terms with annotated genes: ionocyte (30); notochord outer sheath cell (10); columnar/cuboidal epithelial cell (36); squamous epithelial cell (78); epithelial cell of pancreas (3); hepatocyte (34); podocyte (19); duct epithelial cell (3); kidney epithelial cell (2); endo-epithelial cell (4)
Aspect: zebrafish anatomy

Genes expressed here (6):
- krt18a.1 (keratin 18a, tandem duplicate 1): (Segmentation:20-25 somites, RNA in situ) PMID:16446122; (Hatching:Long-pec, RNA in situ) PMID:16446122
- irf6 (interferon regulatory factor 6): (Larval:Protruding-mouth, RNA in situ) PMID:33234718; (Hatching:Long-pec, RNA in situ) PMID:33234718; 1 more
- cyp1b1 (cytochrome P450 family 1 subfamily B member 1): (Larval:Protruding-mouth, immunohistochemistry) PMID:18378296
- cxadr (CXADR cell adhesion molecule): (Larval:Day 4, immunohistochemistry) PMID:18062954
- mb (myoglobin): (Adult, RNA in situ) PMID:19218513
- esrp1 (epithelial splicing regulatory protein 1): (Hatching:Long-pec, RNA in situ) PMID:33234718; (Larval:Protruding-mouth, RNA in situ) PMID:33234718

Further genes annotated to more specific terms (201):
slc4a1b, grhl1, bnc2, atp1b1b, gon4la, lhx1a, mep1a.1, col18a1a, cldn7b, plvapb, atp6v1aa, slc2a2, trpv6, yap1, col14a1a, kdr, cyp1a, gata5, slc9a3.2, plxnd1, rpl36a, notch1b, slc3a1, gata6, esrra,
egfra, ppp1r12a, amn, wwtr1, urp2, ptgs1, hnf4a, mespbb, gata3, rnasel1, slc34a2b, abcb4, cldn3c, dlc, wnt2ba, foxi3a, hhex, runx1, ptprja, etsrp, selenop2, fabp1a, foxc1a, fabp2, col2a1b,
yrk, fli1rs, epcam, vegfaa, eif3i, sost, foxc1b, stra6l, urp1, slc12a10.2, tpte, itga3b, spint2, wnt2bb, btla, fli1, pkd2l1, cse1l, zgc:92380, otos2, klf2b, rpl23a, rabep1, llgl2, ldb2a,
ccndbp1, foxa3, ilk, krt8, cftr, celsr1a, vdra, comp, cdh17, mir214a, sec31a, podxl2, slc7a9, klf4, zbtb8a, mvp, cxcr4a, aqp1a.1, lepr, col17a1a, krt5, slc16a2, hey1, ca15a, scinla,
bhmt, mmp9, aplnrb, pglyrp5, tp63, tfe3b, kirrel2, col4a1, col1a1a, cdh5, tnfrsf14, ptmaa, nphs2, dnajc9, clu, fxyd11, dre-mir-221, cd8a, fabp10a, flt4, aplnra, edar, nherf1a, pglyrp6, hmgb1a,
col2a1a, il17a/f1, pax2a, atp6v1ab, gjb7, ednraa, morn3, mfrp, alox12, fmnl3, sox18, ndrg1a, socs1a, nrg1, flt1, sgk1, foxe1, rpl6, kcnj1a.1, adipoqb, uox, mir200b, dre-mir-222, cobl, dll4,
sox7, cubn, slc34a2a, casr, pvalb8, ccn2b, podxl, sox2, efnb2a, nr3c1, klf15, mafba, wt1b, tjp1a, pglyrp2, gys2, syne3, slc4a4b, ptprjb.1, prox1a, clcn2c, sec13, rab11a, foxi3b, unc5b,
nphs1, kera, hey2, ca2, trpm7, mmrn2b, cp, prkci, kif21a, dre-mir-107, tnfsf14a, apol1, krt1-19e, kdrl, gdf6a, wt1a, shha, ccn2a, gc, cdh1, crb2a, atp1b1a, dab2, trpv1, calb2b,
igfbp5a
